Organism: Homo sapiens
Source: miEAA, GO Annotations indirect mature

microRNAs (7):
- hsa-miR-22-3p
- hsa-miR-580-3p
- hsa-miR-6761-5p
- hsa-miR-203a-3p
- hsa-miR-4251
- hsa-miR-4329
- hsa-miR-4303

microRNA set: G protein-coupled serotonin receptor complex (GO:0098666)
